GO term: 7S RNA binding
Species: Aspergillus nidulans FGSC A4
Database: Gene Ontology annotations
Description: Binding to a 7S RNA, the RNA component of the signal recognition particle (SRP).
Identifier: GO:0008312
Parent terms: is a RNA binding
Aspect: molecular function
Evidence codes: IBA biological aspect of ancestor; IEA electronic annotation

Genes annotated directly (5):
- ANIA_08246 (signal recognition protein srpA): enables, IBA; IEA
- ANIA_04580 (signal recognition particle 14 kDa protein): enables, IEA
- ANIA_04043 (signal recognition particle subunit SRP68): enables, IEA
- ANIA_02014 (signal recognition particle subunit SRP72): enables, IBA; IEA
- ANIA_00643 (RNA-binding signal recognition particle subunit SEC65): enables, IBA; IEA
